HP_PARAKERATOSIS
Homo sapiens, MSigDB 2026.2.Hs, Human Phenotype Ontology

Parakeratosis. Abnormal formation of the keratinocytes of the epidermis characterized by persistence of nuclei, incomplete formation of keratin, and moistness and swelling of the keratinocytes. [https://orcid.org/0000-0002-0736-9199]

Exact source: HP:0001036

Members (37):
- ATP2A2 (ATPase sarcoplasmic/endoplasmic reticulum Ca2+ transporting 2)
- CARD14 (caspase recruitment domain family member 14)
- CDSN (corneodesmosin)
- CLDN1 (claudin 1)
- CYP4F22 (cytochrome P450 family 4 subfamily F member 22)
- DCLRE1C (DNA cross-link repair 1C)
- DSP (desmoplakin)
- ELOVL1 (ELOVL fatty acid elongase 1)
- ERCC6 (ERCC excision repair 6, chromatin remodeling factor)
- FLG2 (filaggrin 2)
- GLS (glutaminase)
- IL36RN (interleukin 36 receptor antagonist)
- IRF4 (interferon regulatory factor 4)
- KLK11 (kallikrein related peptidase 11)
- KRT10 (keratin 10)
- KRT13 (keratin 13)
- KRT5 (keratin 5)
- KRT74 (keratin 74)
- LDHA (lactate dehydrogenase A)
- LORICRIN (loricrin cornified envelope precursor protein)
- MBTPS2 (membrane bound transcription factor peptidase, site 2)
- MVD (mevalonate diphosphate decarboxylase)
- MVK (mevalonate kinase)
- NIPAL4 (NIPA like domain containing 4)
- NLRP1 (NLR family pyrin domain containing 1)
- NSDHL (NAD(P) dependent 3-beta-hydroxysteroid dehydrogenase NSDHL)
- PERP (p53 apoptosis effector related to PMP22)
- PIK3CA (phosphatidylinositol-4,5-bisphosphate 3-kinase catalytic subunit alpha)
- PMVK (phosphomevalonate kinase)
- POMP (proteasome maturation protein)
- RAG1 (recombination activating 1)
- RAG2 (recombination activating 2)
- RHBDF2 (rhomboid 5 homolog 2)
- SPINK5 (serine peptidase inhibitor Kazal type 5)
- TGM1 (transglutaminase 1)
- TRPM4 (transient receptor potential cation channel subfamily M member 4)
- TRPV3 (transient receptor potential cation channel subfamily V member 3)
